Transcription factor: MNX1 (motor neuron and pancreas homeobox 1)
Species: Homo sapiens
Database: ChEA3 tissue library, lung
Content: genes co-expressed with the factor in samples of this tissue

Co-expressed genes (300):
BRSK2, POU2F3, SRRM3, KIF1A, NEB, RIMS3, CHRNB2, HOXC4, DDX1, SKOR1, RP4-604G5.3, MYCN, MYB, HCN3, CELSR3, IL17RB, ATF5, DSCAML1, RSPO4, RIMBP2, HMX3, HMX2, PSD2, TMPRSS3, NKAIN1,
ACTL6B, SRL, EN2, HOXD8, AVIL, NBAS, ANO5, APLP1, SCML2, CACNA1B, HOXA10, CENPV, NXPH4, FOXN4, SYT6, JPH3, AZGP1P1, POU2AF2, LINGO1, NMNAT2, SCRT1, RP11-324H7.1, SP9, ANKRD13B, DPYSL3,
FAM81A, CDK5R2, DPYSL5, RP11-123C21.2, EFNA3, UBE2QL1, RP11-958N24.2, KLHDC7A, HOXD3, VWA5B2, PDZD4, HES6, HTATSF1P1, HPCA, RAB39A, MAP7D2, SEPTIN3, OGDHL, MIR9-1HG, ZSWIM9, LRRC14B, CLPSL2, ASPNAT, PRAME, GPR12,
CCDC92B, B4GALNT4, LHFPL4, KIF5A, AMER3, DBNDD1, KCNH2, PAQR9, RASD2, SCAMP5, UCK2, PAX2, FOXD2, SNAP25, MAZ, TFDP1, SEMA6C, LYPD4, SNRNP200, RP11-5A19.5, MAP3K10, RP11-496I2.5, UBE2SP2, ZBTB12, PPM1E,
ASCL2, RP11-834C11.12, POU3F2, CRHR2, MCM7, PPP2R2C, RMI2, ADCYAP1R1, CARMIL3, NCAM1, RND2, UBTFL11, CUX2, PODXL2, MAPK8IP2, PDX1, ELOVL2, LRRC4C, CERS6, SHISA7, METTL16, RP11-555K2.2, CBX8, TRIM28, XKR7,
NALF2, HOXC6, ESPN, MACROH2A2, NMU, TLX1, RECQL4, DLGAP3, BMP7, PHKA1, AC013470.8, ONECUT2, OR8B5P, NCAPD3, LRFN4, BMX, TMEM179, CDX2, SLIT1, GPT, C2CD4C, ADD2, CRMP1, CLN6, SSRP1,
GAL3ST3, CDC25B, GIT1, FAM171A2, FBL, FBLL1, SPINDOC, MAST2, WNK2, CELSR2, FBXO41, HNF1B, MCM2, PPM1H, TMEM198, PRRT4, CTD-2299E8.1, SMG7, GLB1L2, PAK5, HOXC9, SOX12, DLL3, SYNDIG1, BRSK1,
PIMREG, RCOR2, HOXA13, INA, WASF1, RP5-862P8.2, PAQR4, CHRM4, UNC13A, SLC7A1, POLE, CACNG7, SALL4, OVOL3, KCTD15, OR7E99P, SMARCD1, KCNC1, GPRIN1, FGF12, ELFN2, CELF3, KPNB1, USP28, RSKR,
RP1-34L19.1, SKIDA1, TMEM229A, RP11-503N18.5, TAF4, RP3-455H14.1, NRXN2, RP11-703I16.3, HNRNPL, SCRT2, CSPG5, GDAP1L1, STMN3, ASPHD1, CKAP5, MPP2, GDF1, SOX9, TUB, BSN, CDCA5, E2F1, KCNJ4, TIMELESS, CCDC106,
SH2D6, IGSF21, SPAG5, DSTNP1, FANCI, VENTXP5, FAM222A, CBX2, NONO, ZNF414, AC091493.1, FEV, JADE3, KCNQ4, CTD-2062F14.2, DGKZ, LA16C-60H5.7, MGAT5B, PRPF19, PLK1, TRIML2, PTPRT, EMX2, SLC17A8, CHDH,
NT5DC2, TWNK, MEX3A, TMEM178B, IBA57, PRR36, NRG2, SELENOV, ATP8A2, HNF4A, HS6ST3, OR8B7P, ZNF48, TEDC2, EPO, NASP, RP11-640N20.6, EPOP, PAIP2B, RP1-131F15.2, HDGF, USP27X, DLX6, COMMD4, CENPUP2,
FADS2B, ATP2B2, CAMK2N2, BAIAP2L2, AGAP1, PLEKHA6, ADGRL1, YBX1, UBE2S, HTATSF1, ACBD6, LIG1, IRGC, DMRTB1, DRD2, ANP32A, SLC25A5P9, FANCD2, KLF8P1, CBX1P5, DUTP4, IGKV3OR22-2, RP11-51E20.1, AC110754.3, GOLGA2P6
